Gene list: PMC5977110 F5
Species: Homo sapiens
Database: Enrichr library PFOCR Pathways 2023
Study: PMC5977110
Set type: genes read from a pathway figure of a published paper
Resource: https://pfocr.wikipathways.org/

Genes (10):
- ABL1 (ABL proto-oncogene 1, non-receptor tyrosine kinase)
- ABL2 (ABL proto-oncogene 2, non-receptor tyrosine kinase)
- EGF (epidermal growth factor)
- EGFR (epidermal growth factor receptor)
- LATS1 (large tumor suppressor kinase 1)
- LATS2 (large tumor suppressor kinase 2)
- LPA (lipoprotein(a))
- MST1 (macrophage stimulating 1)
- RASSF1 (Ras association domain family member 1)
- TAFAZZIN (tafazzin, phospholipid-lysophospholipid transacylase)
